RBM12 (Homo sapiens): relations recorded in curated interaction databases

RBM12 interacts with AAK1 (BioGRID) [PMID 35271311]; ADK (BioGRID) [PMID 26344197]; ALG13 (BioGRID) [PMID 29395067]; AR (IntAct/BioGRID) [PMID 33640491, 35785414]; ARL3 (BioGRID) [PMID 35831314]; BIN1 (BioGRID) [PMID 22863883]; BRAP (IntAct/BioGRID) [PMID 25820252]; BRD4 (BioGRID) [PMID 32416067, 35987950]; BTBD2 (BioGRID) [PMID 33961781]; C22orf23 (BioGRID) [PMID 33961781]; CABCOCO1 (BioGRID) [PMID 33961781]; CBR1 (BioGRID) [PMID 26344197]; CCDC83 (IntAct/BioGRID) [PMID 28514442, 33961781]; CCNF (BioGRID) [PMID 36114006]; CD2BP2 (IntAct) [PMID 16000308]; CDKN2D (BioGRID) [PMID 33961781]; CELF1 (BioGRID) [PMID 29395067]; CENPM (BioGRID) [PMID 33961781]; CIR1 (IntAct/BioGRID) [PMID 28514442]; CNTF (IntAct/BioGRID) [PMID 28514442]; CRCP (BioGRID) [PMID 33961781]; CSNK2A2 (BioGRID) [PMID 35271311]; CYP1A1 (IntAct/BioGRID) [PMID 26186194, 28514442, 33961781]; DAZAP1 (BioGRID) [PMID 26344197]; DEFB131A (BioGRID) [PMID 33961781].
RBM12 interacts with ELAVL1 (BioGRID) [PMID 29395067]; FBXO11 (BioGRID) [PMID 33961781]; FGB (IntAct/BioGRID) [PMID 28514442, 33961781]; FN1 (IntAct/BioGRID) [PMID 19738201]; FUBP3 (BioGRID) [PMID 29395067]; GAS2L1 (IntAct/BioGRID) [PMID 26186194, 28514442, 33961781]; GATA1 (IntAct/BioGRID) [PMID 35140242]; GATA3 (IntAct/BioGRID) [PMID 35140242]; GIGYF2 (IntAct/HPRD) [PMID 16120600]; GMPPB (BioGRID) [PMID 22863883]; GNE (BioGRID) [PMID 22863883]; GSTO2 (IntAct/BioGRID) [PMID 28514442, 33961781]; GTF2E2 (IntAct/BioGRID) [PMID 28514442, 33961781]; HNRNPA1 (BioGRID) [PMID 22446626, 34079125]; HOXB5 (BioGRID) [PMID 26186194]; HOXC5 (BioGRID) [PMID 33961781]; HSPA1A (BioGRID) [PMID 33961781]; HSPA1B (BioGRID) [PMID 33961781]; HSPA7 (BioGRID) [PMID 33961781]; IGBP1 (BioGRID) [PMID 22939629]; KLHL20 (IntAct/BioGRID) [PMID 26186194, 28514442, 33961781]; MCC (BioGRID) [PMID 35271311]; METTL26 (BioGRID) [PMID 33961781]; MFHAS1 (BioGRID) [PMID 33961781]; MOV10 (BioGRID) [PMID 22658674].
RBM12 interacts with MRPL42 (BioGRID) [PMID 33961781]; MRPS11 (IntAct/BioGRID) [PMID 28514442]; MTAP (BioGRID) [PMID 26344197]; NAA40 (BioGRID) [PMID 33916271]; NAT16 (IntAct/BioGRID) [PMID 28514442, 33961781]; NIPA2 (BioGRID) [PMID 33961781]; NSRP1 (BioGRID) [PMID 35271311]; NTRK1 (BioGRID) [PMID 25921289]; NUP35 (BioGRID) [PMID 32344865]; NXF1 (BioGRID) [PMID 22658674, 29395067]; OPTN (IntAct/BioGRID) [PMID 25910212, 32296183, 33961781]; OR4Q3 (BioGRID) [PMID 33961781]; P4HA1 (BioGRID) [PMID 35271311]; PCBP1 (BioGRID) [PMID 26344197]; PCK2 (BioGRID) [PMID 35831314]; PECAM1 (BioGRID) [PMID 33961781]; PLBD2 (BioGRID) [PMID 22939629]; PML (BioGRID) [PMID 34795231]; PRKN (BioGRID) [PMID 35256949, 35509820, 35987950]; PRMT2 (IntAct/BioGRID) [PMID 26871637]; PSMD1 (BioGRID) [PMID 22939629]; RAB3GAP2 (BioGRID) [PMID 22863883]; RBFOX2 (BioGRID) [PMID 34133714]; RBM10 (BioGRID) [PMID 34133714]; RHOA (IntAct) [PMID 34591642].
RBM12 interacts with RIGI (BioGRID) [PMID 32513696]; RNF20 (BioGRID) [PMID 35271311]; RNF40 (BioGRID) [PMID 35271311]; RPL35A (BioGRID) [PMID 33961781]; SATB1 (BioGRID) [PMID 33961781]; SDHAF2 (BioGRID) [PMID 22939629]; SERBP1 (BioGRID) [PMID 33961781]; SLU7 (BioGRID) [PMID 33961781]; SMG7 (BioGRID) [PMID 29395067]; SNRNP27 (IntAct/BioGRID) [PMID 28514442, 33961781]; SNRPB (BioGRID) [PMID 34133714]; SNX3 (BioGRID) [PMID 26344197]; SP7 (IntAct/BioGRID) [PMID 35140242]; STAC2 (BioGRID) [PMID 33961781]; TBC1D4 (IntAct/BioGRID/HPRD) [PMID 12421765]; TGM1 (BioGRID) [PMID 33961781]; TIMMDC1 (BioGRID) [PMID 33961781]; TIPARP (BioGRID) [PMID 35439318]; TLE3 (BioGRID) [PMID 37689310]; TMA16 (IntAct/BioGRID) [PMID 28514442, 33961781]; TRIM25 (BioGRID) [PMID 29117863]; TRIM67 (BioGRID) [PMID 36215168]; UBC (BioGRID) [PMID 16196087]; UBE4B (BioGRID) [PMID 22863883]; USP47 (IntAct/BioGRID) [PMID 28514442, 33961781].
RBM12 interacts with WAC (BioGRID) [PMID 35271311]; WRAP73 (IntAct/BioGRID) [PMID 26186194, 28514442, 33961781]; XRN2 (BioGRID) [PMID 29395067]; ZNF641 (BioGRID) [PMID 33961781]; ZPBP2 (BioGRID) [PMID 33961781]; ZRANB1 (BioGRID) [PMID 35944360].